Organism: Homo sapiens
Source: DSigDB
Evidence: PubChem bioassay activity

Targets (11):
- ABCB1 (ATP binding cassette subfamily B member 1)
- AHR (aryl hydrocarbon receptor): AhR Potency (uM) 8.35601 uM; Potency 10.1235 uM; AhR Potency (uM) 21.7561 uM; Potency 30.7314 uM
- AR (androgen receptor): Potency 11.3588 uM
- CYP3A4 (cytochrome P450 family 3 subfamily A member 4): Potency 6.3096 uM
- DRD3 (dopamine receptor D3)
- EHMT2 (euchromatic histone lysine methyltransferase 2): Potency 35.4813 uM
- ESR1 (estrogen receptor 1): Potency 3.2013 uM; Potency 27.3893 uM
- GFER (growth factor, augmenter of liver regeneration): AC50_uM 7.499 uM
- NFE2L2 (NFE2 like bZIP transcription factor 2): Ratio Potency (uM) 48.7059 uM
- TAAR1 (trace amine associated receptor 1)
- TDP1 (tyrosyl-DNA phosphodiesterase 1): Potency 12.9953 uM

Compound: Phenelzine sulfate
